Organism: Homo sapiens
Source: Harmonizome dataset CTD Gene-Chemical Interactions
Set type: chemical
Association: gene-chemical associations by manual literature curation
Measurement: association by literature curation

Genes (77):
TJP1, SOD2, APOA1, SFN, SLC2A1, PRL, NR1H3, IL2RA, IL1B, CHAT, CEBPB, ID1, NR1H2, HSPB1, IL6, TP53, REN, TGFB1, LTC4S, CCNB1, CREBBP, NR5A1, ABCA1, CREB1, MKI67,
CDKN1B, TFRC, CYP1A1, CCL3, GJA1, CD69, CCND1, FOS, FCER2, SLC18A3, BCL2, MYC, ODC1, MAPK3, BAX, NFE2L2, PPARG, AHR, TNF, BMP4, CALR, DCN, STAR, IGFBP1, NR4A1,
POMC, ABCB11, ABCC2, RB1, IGF1, CYP2E1, LIPE, VIM, CD80, KAT2A, CXCL8, CTBP2, PNPLA6, FGF9, MAPK1, CRYAB, CDKN1A, JUN, CTBP1, NTF3, ACHE, CCND3, IL10, NR0B1, CASP3,
ICAM1, IL13

Set: Bucladesine
A 3',5'-cyclic purine nucleotide that is the 2'-butanoate ester and 6-N-butanoyl derivative of 3',5'-cyclic AMP. (Chemical Entities of Biological Interest Ontology, CHEBI_50095)
Link: http://ctdbase.org/detail.go?type=chem&acc=D003994
